# Fetal Brain Male

Organism: Homo sapiens
Source: Harmonizome dataset Roadmap Epigenomics Cell and Tissue DNA Methylation Profiles
Set type: cell type or tissue
Association: gene-cell type or tissue associations by differential methylation of gene across cell types and tissues
Measurement: DNA methylation by bisulfite sequencing, MeDIP-seq, or MRE-seq

High dna methylation (1170):
TG, RMP64, CDK14, C19orf25, MZT1, NCAN, MIR4530, APBA2, WNK3, CTPS2, MAGEA8-AS1, ZNF84, HIPK1, MAGEA8, MUC5B, ARHGAP24, APC2, HNF4G, GPRIN1, ZNF812P, VENTXP1, SENP3-EIF4A1, TRPM3, PSME3, ELK3,
TCERG1L, ETV6, BIN1, CCNL1, DOK5, CNBD1, LINC00208, NR2E1, PRECSIT, NSL1, REEP1, EEF2KMT, OXR1, NDUFV3, ZNF252P-AS1, TMEM139, TRDMT1, RAB4B-EGLN2, OAZ1, LTBR, PPP3R2, PCDH11Y, DMRTA1, ZNF396, ZNF620,
TIMD4, PDIA6, C17orf67, RNF215, ALYREF, UBE2V1, LOC100128531, KPTN, AKR1C4, POC1B-GALNT4, GALNT4, FERMT1, ZNF24, RECQL, H2AJ, USP36, LOC100130370, CLDN20, CFAP276, WWP1, GHR, ZFX-AS1, IDH3B, ENTREP2, LOC100130964,
PARP3, MARF1, KRABD4, PALM2AKAP2, GPRC5C, ASTN2, UBE2L6, SBNO2, PRRX2, SLA, HSF2, CHRNA3, RNF19A, SDHA, HLA-F-AS1, TFB1M, STMN4, ENO1, RPL36, LOC100049716, ALDH1B1, PSMD7, ARID4A, RNF7, ZHX3,
DLGAP3, LOC493754, YAF2, ZBTB6, KIAA1671, NINJ2, CIMAP1A, IL17D, CHCHD3, STRADA, CBX3, MYO1C, RFX1, FBXL16, PLVAP, ERC2, TPTE2P6, EYA3, FARP1, ENTPD5, COX10-DT, MAST1, TRABD, MARK3, LY6D,
GPS1, HSBP1L1, ESR2, VPS26A, RAC2, PLXND1, ATXN7L2, TMEM43, IGSF8, ATP5F1E, MAD2L2, SLC35B4, TUBA1C, ZHX1, ZNF846, SLMO2-ATP5E, BRF2, MFSD1, RNF144B, SRSF8, ZSWIM3, MIR3176, CSNK1E, CHRNB4, TCP10L,
KRT4, SRCIN1, ALKBH4, CXCL2, KPNA1, COX5A, DEFA10P, DMRTB1, PIM3, ZFP14, GUCY1B1, IL31RA, CCDC7, SACM1L, PNKD, INTS12, TMBIM1, HNRNPL, TRAM2, ABHD15, ZNRF2P1, SNRNP48, S1PR1, MST1, TMEM216,
MXRA8, ATP1A4, HPCAL1, TMEM91, GAREM2, ATOX1, ATP5F1D, CASP7, RNF4, RBM20, AP3B1, BEST4, ZBTB14, TKT, ERGIC1, DEPDC5, MIR199B, MIR3154, SLC49A3, SCYL1, BTBD16, RAPGEF3, ATP1A2, BCDIN3D, SLC25A26,
DNAH17-AS1, CADM2, TRNP1, MICU2, MAF, SACK1A, JRKL, MYO1G, RHCG, PLCL2, KAT5, SERPINA10, CD7, PPP1R16A, LAIR2, RRP15, DAPK3, SNRPN, DDX46, GNG5, NRIP1, KCNE3, MINDY2, EXPH5, CARNS1,
MIR1181, ZBTB39, GTSE1-DT, KRABD3, UCHL3, RHOF, MIR320A, LYL1, TJP1, PPP1R1B, SCAF8, MIR4785, LOC100996634, PLS1, KCNK5, CATSPERG, MIER3, GNG12-AS1, THRB-AS1, LRRK2, MGAT1, RALA, MYOM2, SESTD1, PPP2R2D,
PXDNL, SENP3, PLEKHD1, REL, TFPT, LOC100129931, DTX1, ENTREP3, KCNN1, SNCA, TGM2, FBXO15, GUK1, IRAG1-AS1, CTSG, OPA3, ANKRD31, NFATC4, CIC, CEP104, RPRD1B, ANKH, SDHAF3, GALR2, INHBB,
SUMF2, OGDHL, CEBPA-DT, TULP1, RAB27A, TPBGL, TNFSF13B, MYCNOS, CYB561A3, CMPK2, ZSCAN31, OIP5-AS1, ADAP1, SAP30, LTA4H, ANK1, CFAP119, FAM107A, SCNN1G, B4GALT5, RTN3, RFXANK, HJV, TMEM14B, CFD,
RAB11B, PLEKHJ1, RPS19BP1, ME2, MICAL2, TMPRSS2, TXNRD3, COX16, ADGRL3, PPP1R12A, LINC02897, PPP1R18, SLC25A17, TIMM22, KLF6, SYBU, BOLL, DNM1, RIC8A, AOX2P, SYNRG, CPOX, C9orf40, ATP10B, SLC16A10,
SOX4, CACNA1A, SPTB, FBXL22, CLCC1, VDAC1, NOC2L, PHF20L1, IRAK1, MOSMO, CLN6, CHMP2B, CACTIN, SERTAD3, HHLA1, MTARC1, C1QA, PCCA, C8orf33, TPM4, FOXJ2, CNGA4, HES2, MACROH2A1, ACSL1,
SUGT1P1, PSORS1C1, IER3, PCYOX1L, LSM7, DOK2, IZUMO4, CPLX2, CARD10, HCP5, ARK2C, TAB2, CNTN6, NQO2, NEU1, ZNF410, CACNB4, RASGEF1A, LDLRAP1, CDH19, COL4A6, AP3M1, GLP1R, CASP6, DNMT3L,
ABLIM3, COG1, CDKN2D, HNRNPA2B1, ERC1, RABAC1, DNAJC27-AS1, LIMK1, FAM86JP, FRYL, KIF15, KIAA1143, FUCA2, LYPD2, PFN1, ZNF787, TNFSF12-TNFSF13, DAND5, KLHL11, TERF2, PMM1, ZGPAT, CCDC78, TAFA2, LRRC8B,
PSMB8, CFAP184, GPS2, UBE2R2, VPS39, P3H3, SMCO2, OVOL2, LOC283731, NSD3, MPV17L2, NDC1, WDR35, TCERG1, TMEM203, POFUT1, KRT83, FBXL3, PIEZO2, HSPB1, MIR5095, NUTM2A-AS1, ABCC11, ZBTB10, NAE1,
KLHL14, TSC22D1-AS1, CLTB, TMEM141, COL21A1, THAP2, FBXO9, DHRS7C, TLK2, ITIH6, GTF2H1, EARS2, NKAIN1, MRPL20, CASD1, GDPD1, TEF, ANO2, ZNF738, UBE2B, FLOT1, PDE6A, NKAIN4, KIF22, SESN1,
SLC16A1, PPP4R3A, MNT, DPPA3, EIF5A, FSTL5, CD19, ZFYVE16, LINC00242, RNF169, PRF1, ORC5, SMOX, SYCP2L, YTHDF2, IGFN1, LASP1, COL6A6, ZSWIM6, ADGRL2, NHLRC4, ALS2CL, CENPV, TECTA, SLC22A1,
EFR3A, NEDD4, HIVEP2, RAD21-AS1, RAD21, SLC35D4, RETN, GEMIN2, SDE2, B3GNT8, AGBL3, SLC22A31, SUPT5H, KIRREL2, IL10RB, IL10RB-DT, FKBP6, EIF4E2, SMAGP, TRIM38, LOC100130476, FRMD1, GLUL, CLIC5, GPR137B,
PIM1, MGC16275, CYP2D6, ACP1, TUFM, ITGA7, CEP120, ZDHHC2, PIANP, GTF3A, JTB, CHCHD7, PIP5K1B, LINC00379, CCNQ, CXADR, KCNJ5, STAG3L3, ANKRD17, ZNRF2, HSPA6, SETX, KIF3C, LOC400927, CCDC177,
APOD, FAM135B, SGTA, MAP3K9, FOXP1, CYB5A, PELI1, CHKB, FBXO46, CPNE8, DHX30, UNC13B, TTC39A, PAK5, FIG4, STEAP2, TUBB4A, HSPA8, LOC145845, PPIG, FAXC, LINC03040, GK, SMC4, CSNK1G1,
SNAI3, SMIM8, IFT80, ANO8, MRPS2, LOC100288974, TMEM200C, LTBP4, PGD, PPT1, PDE7B, DOP1A, ECEL1, SETD9, RILPL2, SEPTIN12, CERT1, ARF1, LOC339975, ARMC1, FLJ43879, CD72, SNCB, MRTFA, C11orf65,
DISP2, GTF2IRD2B, SH3BP1, LOC100128239, SIGLEC10, UQCC4, LOC100129083, ALOX15, CCN2, THAP12, SCGB2A1, SNAP25-AS1, PHLDA1, AFAP1L1, SLC2A7, GCC1, TNFRSF1B, SYN1, KHK, ERCC1, UBE2E2, LOC100128076, LOC541473, GATAD1, POLR1HASP,
SCARB2, PAFAH1B2, SIVA1, LINC03124, GPBP1L1, CLK3, HK3, PTEN, NUDT1, RPL5, KMT5A, TMEM150A, GOLGA5, LOC100506274, DNAL1, PRDM15, RARG, SLCO4C1, SDHC, TAPT1, EVC, GRIN3B, SERPINB13, ANXA2, ESPNL,
LOC101559451, TMEM150B, PCDH11X, CLEC12A, ALKBH3, TSFM, LOC442028, ERN1, EME2, WFDC2, DAPL1, PCDH1, FBXO11, METTL27, MAK, SH3D19, PDX1, SLC38A9, UXS1, FXYD6-FXYD2, PDE4C, GNG12, DLG1, IGSF9B, FXYD5,
GPANK1, RAD54L2, MAVS, CSNK2B, YTHDC1, DYRK1A, LOC730101, LOC100499489, LARP4B, ZFAND2A, WDR82, CNPY1, TOR1B, CDPF1, SUOX, ATP5MC2, KCNC3, KIF11, BIK, PTBP3, HMGXB3, MBP, TNRC18, HTATSF1P2, HOXC12,
RCOR3, LOC100126784, IFIH1, ANKRD50, ICAM4, TRIM35, LHX5, LOC729966, NDUFA2, DACT3-AS1, NPRL2, LINC00620, ABLIM2, FTHL18P, GRID2IP, COL6A3, PSMD2, MTMR9, TMEM277P, ZNF771, NNMT, MVK, THAP4, DNAH7, DIP2A,
FN1, CLEC18C, RPS6KA3, FBXO3, MFRP, LIPE, DMXL2, CTNNBIP1, LOC100287015, ZFAND6, PNO1, NFE2L2, ATP1B3, MLIP, TMED4, RUBCN, NCOR1, HABP2, GMEB1, SP5, C8orf44-SGK3, BROX, CD247, AIDA, TMEM70,
FAS, TBC1D14, TBC1D15, RAB2B, NEU3, MIR924HG, ZNF784, LBH, LOC100499194, TESC, PRMT7, NSMAF, ANKRD16, CAMK2B, CYP26C1, MAML2, RAB11B-AS1, HSD3B7, PTPN3, KCNJ1, TRMT44, HPCA, INHBA, INHBA-AS1, ZNF444,
MED18, RTEL1, SLC25A40, STPG2, DDHD1, HRK, POU2AF2, MSL2, TMEM215, ASTN1, SOAT2, GNGT1, GMPR2, JUN, PHLDB3, AGBL4, TOP2B, BORCS8, FAM124B, ZNF589, CD5, SPON1, TULP3, C12orf57, ZNF408,
LAMTOR4, DCK, IFFO2, MAFA, ADAMTSL3, PPIL4, MCOLN2, ZNF524, ZC3H7B, DCAF13, SLC25A32, RALB, MIRLET7I, GSTM3, NHLRC2, MRPS17, PDLIM4, SLC2A14, PPP1R15A, XKR5, EEPD1, CPEB2, TRAPPC2B, ZNF547, TEX264,
RGS16, CD300E, CPSF4, KAT8, ATP8B3, TMC1, TMC2, SVEP1, NAV1, YTHDF1, AGAP11, ADHFE1, MAP3K12, NAA20, PLIN4, POLR1A, HCG4, SPC24, TTBK2, WDR33, SVOP, SGPP2, VHL, ABL1, LYNX1,
NSFL1C, NOS3, NDFIP2-AS1, MYCBP2, CAMK4, AFG2B, TNNT1, KCNG4, SLC15A4, LINC00681, ANKRD19P, IGSF11, ATP8B2, ASXL1, SHISAL1, TMEM131L, KLF1, FBXO5, GNAI3, COX19, USP14, LY86-AS1, PYCR2, PKNOX1, CDK4,
ADAM9, DUSP5P1, MYO7B, DNAJA1, NIBAN3, S1PR3, NAA11, F11, GLIS3, NKX6-3, ETV2, LOC283710, WDR90, PTPN18, REPIN1, KIF3B, UBXN1, C1orf167, CACTIN-AS1, BLVRA, RCN2, ZNHIT2, ABO, RBM6, ASIC4,
ING2, CYMP, MAPK14, NR2E3, UBAP1, DNA2, ESF1, LOC256880, ZNF284, CCDC12, LARP1B, NOX5, PELP1, ESYT1, HSF1, EFR3B, PGM1, HSP90AA1, ACOX2, ITGB2-AS1, MIR5703, TP53INP1, SFMBT1, HAPLN1, TH,
PTPRR, RIPPLY2, CCDC9B, TBP, SLC9D1, ZBTB20, VASH1, PPA1, TDRD1, RNASEH1, JKAMP, PDGFRL, SYCE2, RIMKLB, FAT4, ZSCAN21, SLC29A1, MIR155HG, IRF2, RNF216P1, PVALB, LOC100507564, AHCY, ZCCHC24, TFAP2D,
B4GALT4, ATF7IP2, PRR11, NFKBIA, AP2A1, SLX4, MAGEA9B, SEC14L6, ZFX, OBI1, PAX6-AS1, UBE4B, ITGAX, LOC340357, GARRE1, UBR2, PTDSS1, ZNF273, HSPB6, PABIR2, CACNA2D3, ZNF608, INKA2, PTOV1-AS1, NFKBID,
CPT1C, VPS11, TCHH, XCR1, MKNK2, TOP6BL, HECTD1, KATNAL1, METTL16, SAMD3, MATR3, MYBL1, SPATA22, PKD1P1, CDK18, TBX19, SFT2D2, AEN, LHX9, FAM174C, WRN, LMO2, SPRN, KLF16, HAPLN4,
KANK1, RTEL1-TNFRSF6B, RHOV, FCER2, FLJ16779, KRT19, TMEM177, NBEAL2, CADM1, HOXB13, PLEKHF2, SNHG12, PEAK1, KISS1R, DHRS7B, NMRK2, S100A10, KLC1, TTLL2, PYROXD1, LINC00475, SPATA4, DLX2, C20orf144, DENND11,
YWHAE, COL4A2, FAM225A, UBIAD1, SP9, TMEM41A, DDX20, PTPN12, FAM8A1, HSD17B1, ALDH1A3, A3GALT2, CLPP, VTI1A, TBXAS1, ALG12, TAGAP, ROR2, LOC554223, NAGS, CYP2W1, NTHL1, SNX22, LINC00029, CS,
LOC100130331, TMEM115, LINC02078, LSM11, DUSP11, RASSF3, HIRIP3, ADGRA1, IFI30, SNURF, LINC00847, HEIH, BOK-AS1, LHFPL2, HHIPL1, GRHL2, PWWP2B, TRIM24, TMEM38B, DOK6, TBCC, MAPK13, MIDEAS, FCGRT, FBXL17,
ATG3, OBP2B, PPP1R26, CUL3, SLC29A4, IPO5, LINC00299, FAM174A, ZNF282, HMX3, SCN4B, LIME1, CIMAP1B, TMEM218, TM9SF2, THSD4, DAAM2, GLRX3, FILIP1L, NANOS1, SMAD9, ATG10, PSTPIP2, ADAM20P1, PSAP,
SEMA6D, CENPO, ZNF585B, IGFBP3, ARHGEF39, FLJ22184, TMT1A, TAC1, SEMA4C, INO80E, UBE2H, SEMA3C, FRMD6, HPCAL4, VPS54, FOSL2, TMEM230, ZNF138, KCNH5, LINGO4, KLHDC7A, MEN1, SGK3, MYT1, POM121L1P,
RIBC1, SPTBN4, KIF25, RUNDC3A, DDX53, FKBP10, BCL2, SRD5A1, ZFYVE28, RASA2, CRKL, LRTM2, NOBOX, TNS2, RPA3, JUND, LOC100130992, CPE, RBP7, TEX30, ZKSCAN3, ANKRD34A, HCN4, EMC4, GCSH,
MIR31HG, ZNF296, CRTAP, INO80D, ZNF433, GSDMD, ZNF623, BBS4, CCDC13-AS1, DMPK, SFPQ, MYEOV, TECTB, ARF3, HDLBP, RPS19, DIDO1, DRC8, SLC37A3, SERTM1, HCG11, VDAC2, CEP68, GTF2I, CTNNAL1,
TUBA3D, GPR107, DLC1, HECA, SCNN1A, MRLN, FREY1, RFX2, MAPKAPK5-AS1, IL16, MAPKAPK5, P2RX2, MAF1, TMA16, RACK1, EFNA5, PTGR2, ITPA, ZIC4, KIAA0930

Low dna methylation (1141):
SRD5A3, CLBA1, BCL6, MARK1, KRTAP10-1, LYPD3, NTN4, C2orf42, TBC1D3P5, HDGF, ISLR, MRAS, CLEC4G, KRAS, NMT2, DCLK3, PGAM1P5, S100A16, LINC00160, HIF3A, CLIC6, H3-3A, ZXDA, EXOSC4, POTEF,
FGF19, LOC148696, TESK2, PRXL2B, PDE10A, MSANTD1, CASR, MED12L, NTNG1, AHSG, PPP6R3, BOD1L2, PSAT1, NFX1, SRPRB, CCDC80, TLDC2, GAD2, CLVS2, SPACA7, PLAAT3, FBXL12, SBF2, CCDC30, GLRA3,
SIRT3, COL8A2, PEX14, TMEM198, RCBTB2, ENPEP, LOC100505776, NPM1, CLTRN, TGFBR3, RNF17, FAM66B, PIGT, LOC100131635, ACTRT1, ISM2, TAF6L, RER1, PHKA2, SNRK, ECI1, SNRK-AS1, PCK1, ZNF350, TRPA1,
CYB5D2, THBS1, LINC00668, SFT2D1, SLC1A2, DPP7, CLDN11, BANP, BMPR1B, BCL2L10, HTT, ABCC8, MED27, KIF21B, SCN5A, CLASRP, LOC100132891, MATN4, RBMXL3, HAS1, LCORL, EXOSC5, CRMP1, PPP1R1C, NDP,
NDRG4, HNRNPC, CEP76, BTBD19, SIL1, ATP6V0E2, CYP11A1, LOC642846, IGSF21, NT5DC2, ME1, SAMD9, SLC20A1, NSMCE1, THAP3, RBM15, ZNF236, IFT27, CARD19, GRIP2, TLX1NB, CTDSP1, EVPLL, SHROOM2, MAGEA4,
MMD2, PSMG2, AHNAK, PEAR1, ALOX5AP, RSPH10B2, MGC72080, SLC9A1, LAMP1, EIF4G1, AFF3, OPHN1, CDCA4, SOSTDC1, WFIKKN1, CA5A, SOX9, PTK7, LRRC71, GGT1, OCA2, TEDC1, LOC100533997, FKBP9, PASD1,
GRB7, FAM90A25P, NRON, SPATA31C1, NYX, PELI3, LYRM2, ANKRD6, OGDH, NOS1AP, LRCOL1, KCNK2, SDHAP2, SNX9, KDM4B, WBP2NL, AFF2, SLC1A3, RMND5A, LRCH2, FOXJ3, DIPK1C, PLCH1, MIR187, DDX31,
SLC27A1, CHRNA2, BRWD3, EP400, MTNR1B, ZC3H12B, KCNIP4, MAGEA5P, EIF4H, STAB1, EXT1, PDE9A, MAGED4, FLYWCH1, DUSP22, ETS2, ITPRID2, OPRD1, USP40, DIO3, SLC1A5, ELFN2, IGSF23, PPP4C, ARHGAP23,
FXYD7, IDS, LOC349160, ATP6V0C, ASB1, SDC1, LOC344967, ARL4D, NEDD9, FREM1, BAG6, C1QL4, GAL3ST3, JMJD6, JMJD7-PLA2G4B, ATF3, CXCR3, SPIRE1, ZDHHC8BP, TRPC6, ABCA13, MED22, ARRDC1, TSNARE1, EP300,
SMARCAD1, SBK2, SMG7, ZSCAN2, GPR137C, VPS37B, ISM1, SPSB4, MORC4, PTK2B, SLC17A9, RING1, NAIF1, CASTOR2, CCDC148, TMEM242, ACMSD, PPM1H, NOP10, UQCRHL, SULT2A1, DNLZ, ZNF750, RAB11FIP3, IKZF2,
WWOX, ICA1L, SLC9B2, PSMA8, BRME1, NPHP4, NT5DC3, ADSL, RNU5F-1, HRC, PCSK9, SYT16, GAA, LOC283856, POLD1, AGPS, LETM2, LINC00595, COLGALT2, KCNMB3, SPR, STAB2, CFHR4, TMEM132A, RAPH1,
NELFCD, NDRG2, LINC00658, LRRC7, PIN1P1, PADI6, CLDN2, TAOK1, PRR12, ZFPL1, TIMM17A, MTMR4, NPTXR, KLK4, ERCC2, PM20D2, TMEM51, CATSPERE, SUN1, CHSY1, NPEPL1, FALEC, DHRS4, MCUB, MRGPRX2,
DLEC1, CYTOR, MON1B, SAFB2, TMCC1, SMC1B, NOX3, GDI1, FAM117A, RC3H2, ARHGAP4, CLIP3, TTR, PLXNA1, DNAJB8, PP14571, EHMT1, TMEM63C, MPC1L, KIF17, CACNA2D1, EEFSEC, RGPD1, ADGRE1, TMIE,
GDF11, SAFB, CEP15, POLR3D, NELL1, GGTLC1, EDN2, PHF8, RGL1, PLPPR5, ADNP2, REST, SLC9A4, SCO2, MIR5090, LINC00673, ARSL, MSANTD3-TMEFF1, CD163L1, TMEFF1, LARS2, MT1HL1, LOC100129034, CCAR1, CSPP1,
KLHL8, TMEM98, GZMM, NFE2L1, CNR2, NAPSB, ERCC3, TPD52L2, SASH1, MSRB2, CCT6A2P, GIGYF2, KCNJ13, FAM90A1, KLF7, LRCH3, CARD8, MUM1, PGC, PECAM1, RPL3L, INPP5B, FMNL2, PRDX3, CYRIA,
C2CD4C, NDUFA13, PRDM5, AGAP1, C8orf76, IRX6, LOC643441, ETFB, CPNE9, MTFR1, SLC22A23, HRCT1, FBXL7, NOP53, MAGEA6, FOXRED2, GPR160, TOMM40, CNDP2, SPTY2D1, CRHR2, FFAR3, DENND5B-AS1, NLGN4X, CKAP5,
REEP3, GDPD5, RHOG, VKORC1, NSD2, MEOX1, KCNH6, IMPA2, HAO2, NTF3, SHISAL2A, ACSF3, SLC5A1, FITM1, DNER, RPL37, NCR1, LOC100129520, HLF, GIMAP1, GPSM1, TTLL12, CALCOCO2, DENND4B, TLN2,
TLE6, LOC100506172, HGS, ISY1, MANBAL, PRMT5, CCT3, TGFBRAP1, NUDT3, TGOLN2, CCDC152, SDHAP1, TPRXL, USP32, TTC7B, NAMA, NUPR2, SLC4A8, LOC100289495, FOXL1, SLC38A3, CEP192, RILPL1, MMP24, PRKN,
TRIM3, FLJ40288, POPDC2, COX17, NR2F2-AS1, HPS1, FOXN1, DENND3, ABHD2, ZNF610, C3orf70, ASL, XIAP, MBOAT2, CDHR2, DLL1, COLEC11, SLC15A1, LINC00114, GART, CGGBP1, TMCO1, PCP2, PCED1A, SLC26A9,
PPP4R3C, TOM1L1, RPL10L, HADHA, BPHL, MARCHF6, RBM10, STAP2, CREB3L3, PLIN5, PPFIA2, HSPA7, STAC2, KCNH1, MTNAP1, BCKDHA, POFUT2, PTPRQ, USP41P, AK8, RCAN1, GLB1L3, L3MBTL1, ALDOA, PRSS46P,
CLXN, FFAR4, TERB1, FAM120A2P, UNC93A, ALG9, ERMAP, MIR4656, SCML1, LINC01550, CSPG4, SCN2A, PPIE, ARFGEF2, SOX8, BAIAP2L1, SH3RF3, PPARA, PLXDC2, AASDH, ODC1, NR2C2, SGK2, ECRG4, DOCK6,
COL4A3, ITPKC, ARPC3, CC2D1B, USP48, UBR3, PYGB, BCAP31, HEATR4, RNF103-CHMP3, ITGA5, LRRD1, POU6F1, ARHGAP44, KSR1, RGPD6, TET3, KCNG1, MYO1E, MED13, DDR1, DMRTC2, GPR85, MBD6, FAM151A,
C5orf47, GSE1, GIMAP1-GIMAP5, CCDC180, CCNB3, ABCC6, PPP1R2C, ZEB1, TFDP2, KANK4, LSM4, IGF2BP3, SPECC1, PLA2G4D, PHAF1, LYSMD1, CRIM1, PLSCR2, NT5DC4, TRABD2B, RSU1P2, CDC123, PRRC2B, GTF3C5, FAM27E5,
LOC400794, NEXMIF, SARM1, ANKRD53, ZNF512, ATAD2, METTL26, TMEM254-AS1, LAGE3, P2RX3, ZMYM3, ACTN1, FLI1, FAM110B, ZMIZ2, NDRG1, RECQL4, ABHD12, RTF1, FAM153CP, ZC3H18, MBOAT7, SPATA2, SUB1, RAC3,
ITGB3BP, VDAC3, MAP3K13, MAGEA10, LOC286083, HUS1B, B3GALNT2, LOC441242, FYTTD1, MYO5B, PAK1, ITSN2, TSPAN8, RTL5, TRIM56, PPP2R5A, ACTMAP, FTSJ1, HLA-DOA, TASP1, GCN1, KCTD8, OFD1, EXOC2, C1orf198,
KATNB1, TRIP11, CAB39L, SNX25, CPM, UBR1, ELMOD3, MPP2, ABHD14A-ACY1, AP4E1, PRPSAP2, GMCL1, ZNF578, DENND5A, AUTS2, RBM42, LRG1, PPP1R3F, MAP4K4, POLB, CMTM5, TTC17, CCDC86, AGK, NDUFA3,
ASB6, CHERP, NPHP1, ELMOD1, POLN, AKNA, GZF1, ATP2B4, SPSB2, PARD6G, LOC400940, POLR2E, USP31, TMCO4, MCF2L-AS1, TOMM6, WASF2, RRM2, LIPA, SLC8A1, ARHGEF37, ALOX5, FOXD4, CPA6, HILPDA,
DAAM1, NOL10, FBXW5, UCMA, ACTL7A, TPP2, DAP, STAG3, GAGE10, RNF138, KRT9, HELB, GUCY2F, RNASEK-C17orf49, RPS15, MYBBP1A, PPFIBP2, PRICKLE4, DAP3, BORCS5, YY1AP1, TANGO2, FHIP1A, SGSM2, CDYL2,
DRG2, SLC13A3, CUX2, CARHSP1, MEIS3P1, ZNF597, SLC26A1, PHC2, GAS2L1, SPAG5-AS1, RSKR, CA12, SLC44A5, SIRT1, NEU4, ABHD14A, HSPBAP1, TRIM46, SLC25A23, SGPL1, CHM, PRKXP1, ALPK2, MRPL42, CDK3,
KCNJ4, BAMBI, E4F1, GPC1, NDNF, CFHR3, PARVB, RNF214, BAZ1B, EIF2AK4, EBF3, LRRC47, ZNF718, GPKOW, ZFP64, SPATC1L, FBXL6, CD9, CDC34, CTNNA1, LMF2, KHDC1, PLA2G4B, BPIFB2, CDC42EP2,
STRA13, CBY2, FIBCD1, BRF1, PRM3, ANKRD30BP3, TBCD, ZSCAN5A, LOXL2, FGL1, RAPGEF2, EGFR-AS1, GSTCD, SNED1, FOXK2, UBN1, BRD3, ERG, FGFRL1, ANKLE2, FADS3, RNF115, COL22A1, VASH2, EHHADH-AS1,
FOXP3, POF1B, SNHG7, CHRNA7, APAF1, CNOT12, ZSWIM5, LOC100287010, ZDHHC11, PKN3, PPP6R2, BMP1, SPATC1, MIA3, ZFAND3, NUP62, MSRA, ATP13A3, PNMA5, THEM4, EPHA5, UNC13D, MYO15B, ATAD2B, ZNF658,
ZNF697, LRRC1, CD58, MTHFD1L, MICB, RRP1, GIT1, CLMB, CALHM1, TMEM38A, BEND2, TNNT2, EIPR1, DYNC1H1, LOC339166, RPUSD2, CENPI, TCEAL7, ZNF319, GPATCH1, CSTB, PTGIR, C1orf146, OSGEPL1, PDCD2L,
TMEM101, B3GALNT1, ACBD5, UBA7, USP35, RPN2, CSMD3, FBLN1, SPPL3, PPP2R3A, XAB2, ZBED4, SNRNP40, CLDN14, DNAH9, SPATS2, RRP7A, ANGPTL8, A1CF, JMJD7, GAK, CHST3, CACNA1D, APBA1, PRUNE1,
P2RY12, PTGES, ERP44, FBXO36, ANKFY1, PIGL, SLC13A4, PIGK, CX3CL1, MIR137HG, NPR2, TAF13, CASC2, ATPAF2, PDGFRB, INTS4, ANKS3, TMEM25, TRIM45, QTMAN, TBC1D8, SANBR, GLB1, GBA3, AIRIM,
FMNL3, OCM, RGPD3, SCOC, IDI1, PCDH9-AS2, HDGFL1, EIF4E1B, HSD17B10, PTGIS, PINK1, TNS4, LINC00623, TMEM201, TNFAIP8L2-SCNM1, FAM20A, IFIT3, PRKAR1A, IRGQ, ANKRD33B, PRORP, CEMP1, MDM4, HACL2, STXBP1,
WDR13, PABPC5, LOC100131691, ICMT, TTLL5, TMEM54, MIR4523, EPHA8, RHBDL2, PLXNB1, FUT8, CCZ1, INTS11, DNAAF5, PDE6C, STOX2, POLD2, RALGPS1, CHID1, SDK1, DOT1L, CCDC77, LINC01630, ZNF865, MEX3D,
SNTG2, AGTRAP, SLC9A7, BCORL1, LINC00869, MSANTD3, DNAJC25-GNG10, PID1, VPS8, GNG10, LRRC72, CEP70, KLF3, LINC00856, MAB21L3, LRRC28, TMEM170B, GFAP, SRCAP, TBC1D25, TTLL4, PHOX2A, GPR20, CYB5R2, NPFFR2,
CHD3, RNF32, MCHR1, UCK2, SHROOM4, YJEFN3, BAIAP2-DT, RAD54L, TMEM37, PHYHD1, HMX2, CNNM4, DNASE1L3, PAF1, EEF1B2, C16orf96, CCL17, UBE2C, LOC643339, GNA13, RHEX, MGMT, TMPRSS6, LRRN4CL, BCAM,
SLC7A14, GTF2IRD1, FAM182B, PRAF2, NEK8, ZNF625, FUBP3, MFN1, TBC1D3P2, TEDC2, SLC2A8, ZNF680, SKA2, SULT1A1, ATAD3A, OSBPL6, SEC13, DNAAF9, SAXO1, NT5C3A, FBXO6, DPY19L1, HTR7, FBRSL1, HCFC1,
RAB20, TRIM9, DNMT3B, PTER, GUCY1A2, RHO, DCUN1D3, ERI2, TRIM15, ATG2A, CALB2, LRRC45, NLGN3, PIN4, BPIFB6, PRRG1, FRMD3, SMIM17, ZNF595, CLCN6, SPTBN2, SMYD1, MIR369, TPRG1, ABCG1,
CLTCL1, MCM2, FKBP4, ABCA10, SH3GL3, AIPL1, TMX4, SLC6A15, MKS1, ZNF488, EOLA1-DT, SMS, PTMA, CD226, FOXRED1, RUNX1T1, HEATR5A, USP30-AS1, SPTLC1, RIT2, LRBA, LIPC, BCYRN1, ZNF32-AS3, IGDCC3,
LRRC10, GFOD3P, NUP210, ARMH1, LILRA4, HSPB2-C11orf52, MIR503HG, KIRREL3, SYNE1, MED15, TMEM108, GNG13, AMDHD2, GPR173, ENC1, CTAG1B, ZNF251, PABIR3, TECR, TLCD4-RWDD3, ARHGEF18, GPD2, SLC25A53, LOC388692, FCN2,
BCL2L14, PSMD1, SLC52A3, MIR4297, ICAM3, HECW2, NBL1, ST3GAL6-AS1, SLC6A8, SALL3, TMEM250, PRDM11, MEGF8, TMEM63B, CTAG2, TSC22D3, SNPH, LOC339529, RASL12, RALBP1, USP30, TSPO, OLIG3, FAM47A, AKR1C3,
FTO, EPHX2, WDR72, LRP5, MARCHF10, CANT1, ZNRF4, HSPB2, UHRF1, ANAPC7, FAM194C, UQCR11, BNIP5, LARGE1, SASH3, RGPD5, CLEC16A, GMPPA, CNIH2, ETV3, AXDND1, PGAM5, B4GALNT3, FAM27E3, MT1H,
S100B, ZNF446, MACIR, SGCD, IL27, POLR2A, ASIC3, ZRSR2, MRGPRG, TBC1D20, ZNF32, SLC25A34, IFT54, MKRN3, BMPR1A, MROH6
